Organism: Homo sapiens
Source: Harmonizome dataset GeneRIF Biological Term Annotations
Set type: biological term
Association: gene-biological term associations from literature-supported statements describing functions of genes
Measurement: association by literature curation

Genes (9):
MAPK3, EIF4EBP1, ATF2, MTOR, MAPK1, SHC1, SIRT1, AKT1, MAPK14

Set: salvianolic
